Organism: Mus musculus
Source: PANTHER Pathway, Enrichment Map gene sets
Note: members projected from human orthologs

Genes (1):
Faah

Pathway: Anandamide_degradation
Identifier: P05728
